Transcription factor: PURA (purine rich element binding protein A)
Species: Homo sapiens
Database: ChEA3 tissue library, circulatory
Content: genes co-expressed with the factor in samples of this tissue

Co-expressed genes (300):
ZSCAN30, EFHC1, ZNF471, CCDC122, CCDC144A, ZNF280D, INTU, FRK, SSPN, POTEC, PUS7L, CLN5, TMEM45A, RP11-504P24.3, CCDC171, TBC1D8B, PRDM5, TMEM182, MAGI2, CFAP69, ZNF37A, ESR1, FER, FAM228B, KIAA1328,
CCDC144BP, PPM1A, MIPOL1, GOLGA8N, NOPCHAP1, ATP9B, SHC4, ZNF480, KPNA5, SPTLC3, ZNF441, RPAP2, BLOC1S6, NEDD4, STK3, RP11-749H20.3, WDPCP, TMEM212, FBXO15, ASTN2, IGIP, FSIP2, DDHD1, TBC1D32, CCDC169,
SOX5, EBF1, CYP46A1, FBXO25, FCRL5, TEX35, TRAPPC3L, NXNL2, SFT2D2, ARHGEF9, PGBD2, KANSL1L, LNPEP, TET1, HTN1, ATP10B, FGF13, ORC4, ADAMTSL3, TEX9, ITGA1, EFCAB6, POLR1HASP, CYP4V2, MORC4,
GRIA1, VPS13B, HECTD2, SPEF2, ZDHHC15, ZNF264, POU5F2, NUDT16L2P, SYNPO2, MBD5, KCNT2, UBN2, RP11-536C10.3, ZDHHC17, SRD5A1, RUFY3, ZNF470, BMS1P1, ABO, GUCY1A2, DYRK2, AP002962.1, SPATA6, TMOD2, LECT2,
ZNF44, ZNF233, MON2, NF1, CCDC148, CYP4F11, UTS2B, CAPS2, RABGAP1L, ZNF670-ZNF695, TPH2, SCART1, TBL1XR1, CYSLTR1, MKLN1, BCLAF3, CHD9, FTO, EYS, KCNV1, PLXDC2, KLF8, ZMYM6, LRRN3, ZNF780B,
TPRXL, ZNF736, RCOR3, FBXL4, TAC4, RP11-33B1.1, MINDY2, MTRFR, SLC35A3, IQCF3, SZT2, DIP2C-AS1, SPATA6L, SYN3, CC2D2B, RP11-47I22.4, MYO9A, ZBTB37, SYNE1, ZNF37BP, SHISA9, ZNF529, PEAK1, BEND6, PBX1,
B3GAT1, S100PBP, FAM241A, PTAR1, SHPRH, MGAT4C, ASB4, AP000705.8, CDKL5, PPIP5K2, TMEM106B, STK33, SLC25A36, RP11-526A4.1, PJA2, LASP1NB, RP11-1023L17.1, ANGPTL1, ZEB2, CPLANE1, EPPIN, CHP2, ERVW-1, TMC2, ZNF680,
AL354822.1, CSRNP3, RNASEL, NBEAL1, XAF1, IL5, SSBP2, GPR155, ARHGEF6, ZNF154, ABCC9, HEYL, ZNF439, HTN3, GALR1, PCDHA4, ZC3H11D, KIAA0825, ADAM32, PPP1R12A, ANKRD36BP2, USF3, ZBTB20, TIGD1, SYT15,
CLOCK, UGT1A7, CCDC125, NOTCH2NLA, SYCP1, JAM2, ZNF546, PHC3, RP5-1021I20.4, USP33, GK5, CARINH, GLIPR1L2, PLEKHA5, ZNF224, RP11-231N9.1, EFCAB3, ZNF605, DNM3, ZBTB41, ANKLE1, AC024560.3, MTND4P32, ODF2L, USP45,
PGM5, PIAS1, AL023806.1, ANO1, POLK, GPATCH2L, ATXN1, DPY19L2P2, TUBE1, LHFPL5, LCLAT1, OPHN1, DENND1B, PPP2R2B, APOL6, NFIA, FAM180B, IGFL4, RP11-646I6.3, CCDC30, DTWD2, ACSM2A, PARP15, BMS1P2, ZNF780A,
RDH16, MTCYBP32, GABPB2, VNN3P, NHLRC2, EFCAB13, CYB5R4, AP3B2, AKAP11, WDFY2, XRCC2, C1QTNF7, ADH4, N4BP2L2, AGO3, DOK6, ANKRD10, AKR1B15, LINC02898, SMAD2, UNC80, DELEC1, NCOA2, KIAA2012, ARID2,
SH3YL1, DICER1, INPP4B, HLF, ARID1B, RP11-455G16.1, RP3-415N12.1, WHAMMP2, ZNF506, ZBTB44, NDUFAF4P4, NFX1, KMT2C, FAM47E, ARHGAP42, ATP5F1AP10, PTGR2, PGM5P2, SOX6, SMIM8, FAM151B, BAZ2B, SERPINA10, DPH6, TTC34
